# eye pigment biosynthetic process (GO:0006726)

Organism: Caenorhabditis elegans
Source: WormEnrichr library Coexpression Predicted GO Biological Process 2018
Set type: genes predicted for the term from their co-expression with genes already linked to it

Genes (200):
W01B6.5, C55C3.4, kin-35, ZK354.6, T05C12.1, glna-3, ant-1.4, gsp-3, spe-4, fis-1, alg-3, wht-6, F38E1.3, cdc-25.4, K07A3.3, B0524.2, ttbk-2.1, Y52D5A.2, glo-4, T19D12.5, C28F5.4, immt-2, mps-3, K09B11.5, anp-1,
spe-41, Y39G8C.2, C34B2.3, F33D11.7, scrm-6, Y106G6E.1, F26A1.3, C09D4.3, R13H9.6, T05A7.6, ant-1.3, kin-5, W03G9.5, cnnm-5, C14A4.13, hsp-4, Y71G12B.27, msp-77, B0207.7, R10D12.10, spe-8, W02B12.12, ZK1251.3, F37A4.5, cyn-2,
ZK666.8, F36H12.9, T11F8.4, abt-1, ttbk-8.1, ZK507.3, F21F3.2, tag-191, snf-5, Y47G6A.13, pck-3, abt-5, gskl-2, C33F10.12, C27D6.11, elo-8, alg-4, ZK970.8, C08F8.6, tag-344, ZK622.1, C35E7.10, ZC581.7, sulp-6, B0218.5,
tag-314, F57B9.8, M05D6.1, F23C8.8, abt-6, wht-4, elo-7, cpb-1, fer-1, F41G3.5, ZK945.8, cysl-4, K11C4.1, C27A7.5, C03C10.2, his-70, ZK354.2, C10G11.8, T25B9.4, Y92H12A.2, T25B9.5, Y65B4A.9, W06F12.3, C55B7.10, H05L14.1,
Y69F12A.1, dot-1.3, T09B4.7, C14C10.1, spe-19, ZC581.2, Y43C5B.2, cyc-2.2, marc-2, clp-3, M7.7, kin-21, msp-38, F23C8.7, F25F2.1, D2024.1, F26E4.5, F22B3.8, T21G5.1, C25A8.5, snf-2, clp-6, marc-1, scrm-7, kin-24,
snf-10, F35C11.3, twk-37, Y116A8C.24, C56A3.8, ttbk-8.2, cpb-2, rpn-6.2, C05C12.1, nkb-2, gsp-4, Y106G6D.4, catp-4, hecw-1, F56F4.3, spe-6, C27D8.1, K06H7.8, spe-21, ZK507.1, cbs-2, scrm-8, ncr-2, ttbk-2.2, C06A8.6,
R05H5.4, C56G2.5, kmo-2, mib-1, kin-26, K09E4.1, tat-3, hcp-2, nape-2, fog-3, Y71F9AL.2, uggt-2, ect-2, D2045.5, T06C10.3, spe-15, F32B4.2, spe-10, Y69E1A.3, W03A5.1, rnh-1.1, frk-1, T05F1.8, spe-12, C28A5.6,
F26A1.4, Y38H8A.4, spe-5, wht-5, C18H7.4, F59A6.4, F59A3.8, spe-17, spe-55, C02G6.2, R11E3.1, wht-8, acdh-8, acl-13, dhhc-12, T15B12.2, C50F4.10, cnnm-4, C49C8.1, snf-9, gcy-2, ZK596.2, scrm-5, F53C3.1, snf-7
